Kinesin motor domain
Homo sapiens, Harmonizome dataset InterPro Predicted Protein Domain Annotations

Link: https://www.ebi.ac.uk/interpro/entry/IPR001752
Set type: protein domain
Association: protein-protein domain associations by sequence similarity to domain signatures
Measurement: association by computational motif search

Genes (44):
CENPE, KIF5B, KIF6, KIF20A, KIF11, KIF21A, KIF22, KIFC3, KIF5C, KIFC2, KIF3B, KIF18B, KIF2C, KIF24, KIF23, KIF2A, KIF21B, KIF17, KIF13B, KIF1A, KIF4A, KIF12, KIF1B, KIF19, KIF18A,
KIF3C, KIF20B, KIF2B, KIF3A, KIF1C, STARD9, KIF16B, KIF5A, KIF14, KIF25, KIF15, KIF4B, KIFC1, KIF13A, KIF7, KIF26A, KIF27, KIF26B, KIF9
